Organism: Homo sapiens
Source: ChEA3 tissue library, pancreas
Content: genes co-expressed with the factor in samples of this tissue

Co-expressed genes (300):
TLX1 BRME1 CCL25 AKT2 C17orf78 BOLA3P3 MUC2 CDX1 RBMY2TP TRIM6 MALRD1 RP11-77K12.7 CCNP POGLUT2P1 SUPT5H HOXC10 HMX3 BARX1 XPNPEP2 TIMM50 HOXC13 ESX1 MED29 C1QTNF12 MAP3K10
TBX1 PHGR1 MFGE8 KLK15 SP5 MYADML2 TMEM278 GRK1 PAF1 HTR1B NOS2 FOXO1B FBL DLL3 PSMC4 OR2G1P KCNQ5 HOXC11 DDX43 RP11-281B1.2 HMX2 PRR35 SAMD4B ASTL CEND1
ELOVL2 CENPF DYRK1B RPS16 CCDC137 CARD18 RP11-320J16.1 NOX1 PRAME CIMAP1D CKMT2 EID2 UBE2V2P1 AC010086.1 RP11-126O22.1 MICB ARHGAP11B HOXC12 MKI67 PAX2 HOXB4 HHIPL2 FBXO17 PITX3 RP11-126O22.9
PLEKHG2 FZD9 NFKBIB OOEP GAS2L3 NEU4 RP1-302G2.5 RP11-126O22.2 ZNF787 SPMAP2 CYB5R2 PIF1 PPP1R14A ATP8B3 FBXO27 RP11-561N12.5 C3orf85 TIMM44 CTB-14A14.2 LRFN1 OXER1 RP11-126O22.11 RP11-146E13.5 RP11-188P8.3 RUMY2
RP11-126O22.8 BASP1 CNTROB KHSRPP1 ZNF780B VAX1 RBM24 EFHD1 RP11-43P8.2 SGO2 NXN H3P4 NXPH4 SLC35F2 KIF25 KIF4A U2AF2 GATA5 RGS20 SLC10A4 PCSK4 DDIAS ZNHIT6 NRIP3 ACP7
CENPVL3 KRT20 GRHPR PLCXD1 TTPA CBX3 TPX2 SATB2 ZNF511-PRAP1 AKAP12 RP11-126O22.6 CRIPTOP7 MYO1A MAZ SARS2 CYP26C1 CENPVL1 RP11-141O19.1 RP11-126O22.10 MID1 UBASH3B NETO2 TRIM59 ARHGAP11A RHPN2
TCAM1P TNNT1 CEP55 AVPR2 RP11-125H8.1 HAPLN3 UBE2S MELK RP11-126O22.5 RP11-666F17.2 FAM43B PTPRO KNL1 EIF3K RP11-71B7.1 EMX1 RBMY2EP RNF43 MCOLN2 KIF23 LRP4 KLHL4 GTSE1 CGAS POM121L2
YIF1B RP11-126O22.7 EPB41L2 DLX3 CIP2A ARHGAP19 RP11-501C14.7 MYBL1 RUMY4 HSPBP1 HOXC6 HS3ST6 DPY19L2P1 BUB1B CCNJL TACC2 ACOT12 FSCN1 RRM2 POLR1E ZNF878 ARSI B4GALNT1 MREG EML4
CACNG7 GALNT7 RP11-379K17.9 CD70 GNA12 DEPDC7 RP11-507F16.1 RP11-1267H10.4 AC013461.1 GPA33 WDR62 ABCC1 PHLDA2 CA8 LA16C-60H5.7 HOXB6 DLX2 ANO9 CENPI CTPS1 PRC1 INHBB RPS6P8 FOXK2 MERTK
CARS1 ECH1 MOGAT2 ENO3 ANLN CHEK1 ACTN4 DRAP1 GPIHBP1 ANKRD63 SLC7A10 TMEM41B TMEM150B VARS2 TRIM28 GCNT2 PUS1 SPAG5 TP53TG3B RPS29P12 EIF3B RP11-561N12.6 ARHGAP29 BUB1 ATF5
BTNL3 WASF1P1 GINS1 RACGAP1 BIRC5 MRGBP RAP2CP1 RUMY1 CBL RP11-55J15.2 CCP110 NOC2L CTBP2 NF2 FAM43A AC004840.8 RP11-126O22.4 PGAM5 KLHL5 BTG4 RP11-126O22.3 ELMOD1 RAD54L CEP85 CLUH
EIF4G2 ASXL1 OVOL3 CDCA5 GNG13 PCDHB17P MT1L INPP5A ISOC2 HOXB7 SLC4A7 CEP57L1 MRPS12 CDAN1 NAP1L4 KREMEN2 NIPA1 CCDC150 P3H2 ERCC6L CABYR PABIR2 CENPH RP11-834C11.12 STAC

Transcription factor: YBX2 (Y-box binding protein 2)
